regulation of cell proliferation involved in tissue homeostasis (GO:0060784)
Homo sapiens, miEAA, GO Annotations indirect mature

microRNAs (36):
hsa-let-7b-5p, hsa-miR-1-3p, hsa-miR-101-3p, hsa-miR-101-5p, hsa-miR-105-5p, hsa-miR-124-3p, hsa-miR-1247-5p, hsa-miR-1323, hsa-miR-136-5p, hsa-miR-138-5p, hsa-miR-140-5p, hsa-miR-145-5p, hsa-miR-199a-5p, hsa-miR-206, hsa-miR-3194-3p, hsa-miR-329-3p, hsa-miR-335-5p, hsa-miR-338-5p, hsa-miR-362-3p, hsa-miR-3714, hsa-miR-3910, hsa-miR-4691-5p, hsa-miR-4793-5p, hsa-miR-495-3p, hsa-miR-506-3p,
hsa-miR-515-5p, hsa-miR-5196-3p, hsa-miR-519e-5p, hsa-miR-524-5p, hsa-miR-548o-3p, hsa-miR-5691, hsa-miR-592, hsa-miR-6792-3p, hsa-miR-6805-3p, hsa-miR-6884-3p, hsa-miR-8485
